# myopathy, congenital, with diaphragmatic defects, respiratory insufficiency, and dysmorphic facies

Organism: Homo sapiens
Source: GenCC gene-disease validity submissions

Genes (1):
- MYOD1 (myogenic differentiation 1): limited (autosomal recessive, Ambry Genetics); strong (autosomal recessive, Labcorp Genetics (formerly Invitae)) PMID:26733463 PMID:29770609; strong (autosomal recessive, PanelApp Australia) PMID:26733463 PMID:30403323

Identifier: MONDO:0033548
